Organism: Candidozyma auris
Source: Gene Ontology annotations
Aspect: biological process
Evidence codes: IEA electronic annotation

Genes annotated directly (2):
- CJI97_004466: acts upstream of or within, IEA
- CJI97_004723: acts upstream of or within, IEA

Further genes annotated to more specific terms (4):
B9J08_004403 B9J08_002553 B9J08_005400 B9J08_003484

GO term: protein insertion into membrane
The process that results in the incorporation of a protein into a biological membrane. Incorporation in this context means having some part or covalently attached group that is inserted into the the hydrophobic region of one or both bilayers.
Identifier: GO:0051205
Synonyms: integral membrane protein localization; integral membrane protein positioning; membrane protein localization; membrane protein positioning; protein-membrane insertion
Parent terms: is a establishment of protein localization to membrane; part of intracellular protein localization; part of membrane organization
Child terms with annotated genes: protein insertion into ER membrane (2); protein insertion into mitochondrial membrane (2)
